# abnormal urine sodium level

Organism: Mus musculus
Source: Mouse Genome Informatics, Mammalian Phenotype annotations of single-gene genotypes

any change in the amount of sodium in the urine

Genes whose perturbation gives this phenotype (2):
- Agtr2 (angiotensin II receptor, type 2): Agtr2<tm1Tin>/Y PMID:10620200; Agtr2<tm1Tin>/Agtr2<tm1Tin> PMID:10620200
- Wnk4 (WNK lysine deficient protein kinase 4): Wnk4<em1Cjc>/Wnk4<em1Cjc> PMID:30765526

Further genes annotated to more specific terms (51):
- Abcg2 (ATP binding cassette subfamily G member 2 (Junior blood group))
- Adamts1 (ADAM metallopeptidase with thrombospondin type 1 motif 1)
- Adcy6 (adenylate cyclase 6)
- Agt (angiotensinogen)
- Akr1b1 (aldo-keto reductase family 1 member B)
- Aqp1 (aquaporin 1)
- Bsnd (barttin CLCNK type accessory beta subunit)
- Clcn2 (chloride channel, voltage-sensitive 2)
- Clcnkb (chloride channel, voltage-sensitive Kb)
- Cldn2 (claudin 2)
- Cldn7 (claudin 7)
- Cltrn (collectrin, amino acid transport regulator)
- Col4a4 (collagen, type IV, alpha 4)
- cri (cribriform degeneration)
- Cybb (cytochrome b-245, beta polypeptide)
- Cyp2c23 (cytochrome P450, family 2, subfamily c, polypeptide 23)
- Drd2 (dopamine receptor D2)
- Drd3 (dopamine receptor D3)
- F2r (coagulation factor II thrombin receptor)
- Guca2b (guanylate cyclase activator 2b)
- Hsd11b2 (hydroxysteroid 11-beta dehydrogenase 2)
- Kcnj10 (potassium inwardly-rectifying channel, subfamily J, member 10)
- Kcnk5 (potassium channel, subfamily K, member 5)
- Lin7c (lin-7 homolog C, crumbs cell polarity complex component)
- Mas1 (MAS1 proto-oncogene, G protein-coupled receptor)
- Mmut (methylmalonyl-Coenzyme A mutase)
- Mpv17 (MpV17 mitochondrial inner membrane protein)
- Nr3c2 (nuclear receptor subfamily 3, group C, member 2)
- Pou3f3 (POU domain, class 3, transcription factor 3)
- Ptger1 (prostaglandin E receptor 1 (subtype EP1))
- Scnn1g (sodium channel, nonvoltage-gated 1 gamma)
- Sctr (secretin receptor)
- Sgk1 (serum/glucocorticoid regulated kinase 1)
- Slc12a1 (solute carrier family 12, member 1)
- Slc12a3 (solute carrier family 12, member 3)
- Slc2a9 (solute carrier family 2 (facilitated glucose transporter), member 9)
- Slc4a11 (solute carrier family 4, sodium bicarbonate transporter-like, member 11)
- Slc4a4 (solute carrier family 4 (anion exchanger), member 4)
- Slc5a2 (solute carrier family 5 (sodium/glucose cotransporter), member 2)
- Spp1 (secreted phosphoprotein 1)
- Stk39 (serine/threonine kinase 39)
- Stub1 (STIP1 homology and U-Box containing protein 1)
- Tfcp2l1 (transcription factor CP2-like 1)
- Tgfb1 (transforming growth factor, beta 1)
- Umod (uromodulin)
- Upk2 (uroplakin 2)
- urehr1
- Vav2 (vav guanine nucleotide exchange factor 2)
- Vav3 (vav guanine nucleotide exchange factor 3)
- Vdr (vitamin D (1,25-dihydroxyvitamin D3) receptor)
- Wnk1 (WNK lysine deficient protein kinase 1)

Identifier: MP:0006274
Synonyms: abnormal kidney sodium excretion; abnormal renal sodium excretion
Parent terms: is a abnormal urine homeostasis; is a abnormal sodium level
Child terms with annotated genes: increased urine sodium level (26); decreased urine sodium level (31)
